spermatheca absent
Caenorhabditis elegans, WormBase phenotype annotations

Animals lack the somatic gonad structure that connects the distal gonad arm to the uterus.

Identifier: WBPhenotype:0001368
Parent terms: is a spermatheca development variant; is a anatomical phenotype

Genes whose perturbation gives this phenotype (1):
- let-2 (Collagen alpha-2(IV) chain): (allele) WBPaper00000241
